mitotic nuclear membrane reassembly
Homo sapiens, Gene Ontology annotations

The mitotic cell cycle process involving ESCRTIII that results in reformation of the nuclear envelope after mitotic nuclear division. In organisms undergoing closed mitosis this involves resealing or 'repair' of the nuclear envelope in the nuclear bridge.

Identifier: GO:0007084
Parent terms: is a nuclear membrane reassembly; is a mitotic nuclear membrane organization
Aspect: biological process
Evidence codes: IBA biological aspect of ancestor; IDA direct assay; IMP mutant phenotype; TAS traceable author statement

Genes annotated directly (5):
- BANF1 (barrier to autointegration nuclear assembly factor 1): involved in, IDA PMID:28841419
- ANKLE2 (ankyrin repeat and LEM domain containing 2): involved in, IMP PMID:22770216; IBA
- BROX (BRO1 domain and CAAX motif containing): involved in, IMP PMID:34818527
- REEP3 (receptor accessory protein 3): involved in, IMP PMID:23911198
- REEP4 (receptor accessory protein 4): involved in, IMP PMID:23911198

Genes annotated directly: involved in, TAS (5):
- RCC1 (regulator of chromosome condensation 1)
- SIRT2 (sirtuin 2)
- SPAST (spastin)
- UBE2I (ubiquitin conjugating enzyme E2 I)
- VPS4A (vacuolar protein sorting 4 homolog A)
